# GOMF_STAT_FAMILY_PROTEIN_BINDING

Organism: Homo sapiens
Source: MSigDB 2026.2.Hs, GO molecular function

STAT family protein binding

Members (8):
- PPARG (peroxisome proliferator activated receptor gamma)
- EP300 (EP300 lysine acetyltransferase)
- H2BC9 (H2B clustered histone 9)
- PTPRT (protein tyrosine phosphatase receptor type T)
- SPI1 (Spi-1 proto-oncogene)
- DTX3L (deltex E3 ubiquitin ligase 3L)
- PARP9 (poly(ADP-ribose) polymerase family member 9)
- CEBPA (CCAAT enhancer binding protein alpha)

Exact source: GO:0097677
